# MAPK cascade

Organism: Mus musculus
Source: Gene Ontology annotations
Aspect: biological process
Evidence codes: IBA biological aspect of ancestor; IDA direct assay; IEA electronic annotation; IGI genetic interaction; IMP mutant phenotype; IPI physical interaction; ISO sequence orthology; ISS sequence or structural similarity

An intracellular protein kinase cascade containing at least a MAP kinase (MAPK). It starts with the activation of a MAP3K, and the consecutive activation of a MPK2K and a MAPK. The cascade can also contain an additional tier: the upstream MAP4K. The kinases in each tier phosphorylate and activate the kinase in the downstream tier to transmit a signal within a cell.

Genes annotated directly (57):
- Abcc9 (ATP-binding cassette, sub-family C member 9): acts upstream of or within, IMP PMID:11934987
- Adra2b (adrenergic receptor, alpha 2b): acts upstream of or within, IMP PMID:12068299
- Atf2 (activating transcription factor 2): involved in, IMP (part of cellular response to virus) PMID:18802055
- Blvra (biliverdin reductase A): acts upstream of or within, IMP PMID:25239864
- Braf (B-Raf proto-oncogene, serine/threonine kinase): involved in, IBA; IEA; ISO
- Edn1 (endothelin 1): involved in, IDA (part of meiotic cell cycle process involved in oocyte maturation) PMID:19111534; IMP (part of meiotic cell cycle process involved in oocyte maturation) PMID:19111534
- Epgn (epithelial mitogen): acts upstream of or within, IDA PMID:11278323
- Fgf23 (fibroblast growth factor 23): acts upstream of or within, IDA PMID:24259513
- Fgf8 (fibroblast growth factor 8): acts upstream of or within, IMP (occurs in mesodermal cell; occurs in mesenchyme derived from splanchnopleure) PMID:16720880
- Gab3 (growth factor receptor bound protein 2-associated protein 3): acts upstream of or within, IMP PMID:31375526
- Gm12610 (predicted gene 12610): acts upstream of or within, IMP PMID:37953645
- Hsf1 (heat shock factor 1): involved in, ISS; IEA; ISO
- Itpkb (inositol 1,4,5-trisphosphate 3-kinase B): acts upstream of or within, IMP PMID:15064401
- Map2k1 (mitogen-activated protein kinase kinase 1): involved in, IGI with Map2k2 PMID:21220101; IMP (part of ERBB2-ERBB3 signaling pathway) PMID:24493648; IMP (part of ERBB signaling pathway) PMID:8702681; IBA
- Map2k2 (mitogen-activated protein kinase kinase 2): involved in, IGI with Map2k1 PMID:21220101; IBA
- Map2k3 (mitogen-activated protein kinase kinase 3): acts upstream of or within, IMP PMID:10097111; IDA PMID:8900184 | involved in, IBA
- Map2k4 (mitogen-activated protein kinase kinase 4): acts upstream of or within, IPI with Map3k7 PMID:12556533 | involved in, IMP PMID:10493750; IBA
- Map2k5 (mitogen-activated protein kinase kinase 5): acts upstream of or within, IMP (occurs in fibroblast) PMID:15601854 | involved in, ISS; IBA; ISO; IEA
- Map2k6 (mitogen-activated protein kinase kinase 6): acts upstream of or within, IPI with Map3k7 PMID:12556533 | involved in, IMP (part of osteoblast differentiation; part of bone development) PMID:20551513; IBA; IEA
- Map3k1 (mitogen-activated protein kinase kinase kinase 1): involved in, IBA; ISO
- Map3k5 (mitogen-activated protein kinase kinase kinase 5): involved in, IEA; ISS; ISO
- Map3k7 (mitogen-activated protein kinase kinase kinase 7): acts upstream of or within, IDA PMID:12556533 | involved in, IMP (part of osteoblast differentiation; part of bone development) PMID:20551513; ISO; IEA
- Map3k8 (mitogen-activated protein kinase kinase kinase 8): involved in, IBA; IEA; ISO
- Mapk1 (mitogen-activated protein kinase 1): acts upstream of or within, IDA PMID:8626447; IDA (occurs in immature alpha-beta T cell) PMID:9064344; IDA (occurs in B cell) PMID:9254656 | involved in, IGI with Mapk3 PMID:21220101; ISO; IEA
- Mapk11 (mitogen-activated protein kinase 11): involved in, IMP (part of osteoblast differentiation; part of bone development) PMID:20551513
- Mapk14 (mitogen-activated protein kinase 14): involved in, IDA (part of tumor necrosis factor-mediated signaling pathway) PMID:15304486; IMP (part of osteoblast differentiation; part of bone development) PMID:20551513
- Mapk3 (mitogen-activated protein kinase 3): involved in, IGI with Mapk1 PMID:21220101; ISO; IEA
- Mapk7 (mitogen-activated protein kinase 7): involved in, ISS; ISO
- Mapk8 (mitogen-activated protein kinase 8): involved in, IMP PMID:10493750; IDA (part of ERBB signaling pathway) PMID:8702681; ISO; IEA
- Mef2c (myocyte enhancer factor 2C): involved in, IDA PMID:14515274; IMP PMID:18955699; ISO
- Mos (Mos proto-oncogene, serine/threonine kinase): involved in, ISS
- Myc (Myc proto-oncogene, bHLH transcription factor): involved in, ISS; ISO
- Nf1 (neurofibromin 1): acts upstream of or within, IMP (occurs in myelinating Schwann cell; occurs in dorsal root ganglion) PMID:14724565
- Nfkb1 (nuclear factor of kappa light polypeptide gene enhancer in B cells 1, p105): acts upstream of or within, ISO | involved in, IMP (part of cellular response to virus) PMID:18802055
- Nphs1 (nephrosis 1, nephrin): acts upstream of or within, IDA PMID:11562357
- Nppb (natriuretic peptide type B): involved in, IDA PMID:33245046
- Npr2 (natriuretic peptide receptor 2): involved in, IMP PMID:23065701
- Nrg1 (neuregulin 1): acts upstream of or within, IDA PMID:8707830
- Pabpn1 (poly(A) binding protein, nuclear 1): involved in, IMP PMID:22844456
- Pou4f2 (POU domain, class 4, transcription factor 2): involved in, ISS; IEA; ISO
- Ppm1l (protein phosphatase 1 (formerly 2C)-like): acts upstream of or within, IPI with Map3k7 PMID:12823230
- Raf1 (Raf1 proto-oncogene, serine/threonine kinase): involved in, IMP (part of ERBB signaling pathway) PMID:8702681; IBA; ISO; IEA; 1 more
- Ret (ret proto-oncogene): acts upstream of or within, IGI with Shank3 PMID:15569713
- Rhbdd3 (rhomboid domain containing 3): acts upstream of or within, IDA PMID:23610400
- Scg2 (secretogranin II): involved in, IEA; ISO; ISS PMID:14970115
- Shank3 (SH3 and multiple ankyrin repeat domains 3): acts upstream of or within, IGI with Grb2 PMID:15569713; IGI with Ret PMID:15569713
- Smad1 (SMAD family member 1): acts upstream of or within, IMP PMID:15198985 | involved in, ISO
- Smad3 (SMAD family member 3): involved in, IMP (part of cellular response to virus) PMID:18802055
- Stub1 (STIP1 homology and U-Box containing protein 1): involved in, ISS; ISO; IEA
- Taok2 (TAO kinase 2): involved in, IBA; ISO
- Taok3 (TAO kinase 3): involved in, IBA; IEA; ISO
- Tlr3 (toll-like receptor 3): involved in, IMP (part of cellular response to virus) PMID:18802055
- Tlr7 (toll-like receptor 7): involved in, IMP (part of cellular response to virus) PMID:18802055
- Ywhae (tyrosine 3-monooxygenase/tryptophan 5-monooxygenase activation protein, epsilon polypeptide): involved in, ISS; IEA; ISO
- Zfp36 (zinc finger protein 36): involved in, IMP PMID:22844456; IDA PMID:24733888; IEA; ISO
- Zfp36l1 (zinc finger protein 36, C3H type-like 1): involved in, IDA PMID:24733888; ISS; IEA; ISO
- Zfp36l2 (zinc finger protein 36, C3H type-like 2): involved in, IDA PMID:24733888

Genes annotated directly: acts upstream of or within, ISO (5):
- Brap (BRCA1 associated protein)
- Fem1al (fem-1 homolog A like)
- Fgf13 (fibroblast growth factor 13)
- Mapk8ip2 (mitogen-activated protein kinase 8 interacting protein 2)
- Ptger4 (prostaglandin E receptor 4 (subtype EP4))

Genes annotated directly: involved in, IEA (24):
- Akap13 (A kinase anchor protein 13)
- Ccr5 (C-C motif chemokine receptor 5)
- Iqgap1 (IQ motif containing GTPase activating protein 1)
- Ksr1 (kinase suppressor of ras 1)
- Ksr2 (kinase suppressor of ras 2)
- Map3k10 (mitogen-activated protein kinase kinase kinase 10)
- Map3k15 (mitogen-activated protein kinase kinase kinase 15)
- Map3k21 (mitogen-activated protein kinase kinase kinase 21)
- Map3k6 (mitogen-activated protein kinase kinase kinase 6)
- Map3k9 (mitogen-activated protein kinase kinase kinase 9)
- Map4k2 (mitogen-activated protein kinase kinase kinase kinase 2)
- Map4k3 (mitogen-activated protein kinase kinase kinase kinase 3)
- Map4k5 (mitogen-activated protein kinase kinase kinase kinase 5)
- Mapk13 (mitogen-activated protein kinase 13)
- Mapk15 (mitogen-activated protein kinase 15)
- Mapk4 (mitogen-activated protein kinase 4)
- Mapk6 (mitogen-activated protein kinase 6)
- Nlk (nemo like kinase)
- Pak3 (p21 (RAC1) activated kinase 3)
- Pbk (PDZ binding kinase)
- Pea15a (proliferation and apoptosis adaptor protein 15A)
- Pxn (paxillin)
- Ripk1 (receptor (TNFRSF)-interacting serine-threonine kinase 1)
- Sh3rf1 (SH3 domain containing ring finger 1)

Genes annotated directly: involved in, ISO (8):
- Map3k11 (mitogen-activated protein kinase kinase kinase 11)
- Mbp (myelin basic protein)
- Mef2a (myocyte enhancer factor 2A)
- Men1 (multiple endocrine neoplasia 1)
- Pebp1 (phosphatidylethanolamine binding protein 1)
- Plvap (plasmalemma vesicle associated protein)
- Ptk2 (PTK2 protein tyrosine kinase 2)
- Ptk2b (PTK2 protein tyrosine kinase 2 beta)

Genes annotated directly: involved in, IEA; ISO (6):
- Lrrk2 (leucine-rich repeat kinase 2)
- Map3k20 (mitogen-activated protein kinase kinase kinase 20)
- Map3k4 (mitogen-activated protein kinase kinase kinase 4)
- Mapk12 (mitogen-activated protein kinase 12)
- Mapkapk2 (MAP kinase-activated protein kinase 2)
- Mapkapk3 (mitogen-activated protein kinase-activated protein kinase 3)

Genes annotated directly: involved in, IBA (8):
Araf Map3k14 Map3k2 Map3k3 Map4k4 Mink1 Sbk2 Tnik

Shown not to apply (1):
- Rit2 (Ras-like without CAAX 2): involved in, IDA PMID:14662747

Further genes annotated to more specific terms (79):
Agt, Atf7, Atp1a3, Becn1, Casr, Cckbr, Ccl11, Ccl5, Ccr3, Cd2ap, Cdc42ep5, Cntnap2, Cryab, Ctsh, Cxcr2, Daxx, Dbndd2, Dusp1, Dusp19, Egf, Ercc6, Fam3c, Fbxo21, Fbxo31, Fgf10,
Fgf12, Fgf14, Fgfr3, Gpr146, Gpr75, Grb10, Grin1, Hacd3, Hesx1, Hspa12b, Htr2b, Inppl1, Iqgap3, Irak1, Irak4, Itgav, Jun, Kars1, Kcnj8, Lrp1, Map1lc3a, Map2k7, Map3k12, Map3k13, Map4k1,
Mapk10, Mapk8ip1, Mapk8ip3, Mapk9, Mir504, Myd88, Nagk, Neurl3, Nod2, Nr2c2, Oxtr, Prnp, Ptafr, Rbx1, Ripk2, Ror2, Smad4, Sox9, Spag9, Stradb, Tab2, Tab3, Tlr4, Tnf, Tpbpa,
Traf6, Wnk4, Wnt5a, Ywhaz

Identifier: GO:0000165
Synonyms: MAP kinase cascade; MAP kinase kinase kinase cascade; MAPK signal transduction; MAPKKK cascade; mitogen-activated protein kinase cascade
Parent terms: is a intracellular signaling cassette
Child terms with annotated genes: JNK cascade (48); p38MAPK cascade (27); stress-activated MAPK cascade (16); ERK1 and ERK2 cascade (49); ERK5 cascade (3)
